ATP13A4 (Homo sapiens): relations recorded in MSigDB transcription factor motif sets

ATP13A4 has its expression controlled by CDX2; CEBPA; CEBPB; CEBPD; EN1; GATA1; HOXA9; LEF1; MAZ; MEIS1; PITX2; POU2F1; POU3F2; REPIN1; RFX1; TEF; ZEB1.